Set: positive regulation of filopodium assembly
Species: Homo sapiens
Database: Harmonizome dataset GO Biological Process Annotations
Description: Any process that activates or increases the frequency, rate or extent of the assembly of a filopodium, a thin, stiff protrusion extended by the leading edge of a motile cell such as a crawling fibroblast or amoeba, or an axonal growth cone. (Gene Ontology, GO_0051491)
Link: http://amigo.geneontology.org/amigo/term/GO:0051491
Set type: biological process
Association: gene-biological process associations from curated gene annotations
Measurement: association by literature curation

Genes (23):
PALM NEURL1 MYO3A RHOQ AGRN TGFB3 NLGN1 ACTR3 CCL21 ESPN BCAS3 TENM1 FNBP1L ARAP1 RALA WASL TGFBR1 SRF MYO3B DPYSL3 GPM6A MIEN1 CCR7
